TYROSOL
Homo sapiens, Probes & Drugs

Targets (5):
- CAN2: biochemical pActivity 5.97
- NCE103: biochemical pActivity 5.96
- MTCA1: biochemical pActivity 6.07
- REP: biochemical pActivity 5.17
- CA2 (carbonic anhydrase 2): biochemical pActivity 5.06
